Organism: Schizosaccharomyces pombe
Source: Gene Ontology annotations
Aspect: molecular function
Evidence codes: IBA biological aspect of ancestor; IEA electronic annotation; IMP mutant phenotype; ISO sequence orthology

Genes annotated directly (4):
- rmt1: enables, IEA; IBA
- rmt2: enables, IEA
- rmt3: enables, IMP (has input rps2) PMID:15175657; IEA; IBA
- skb1: enables, IEA; ISO

Further genes annotated to more specific terms (1):
- SPOM_SPAC25A8.03C (uncharacterized protein)

GO term: protein-arginine N-methyltransferase activity
Catalysis of the reaction: S-adenosyl-L-methionine + (protein)-arginine = S-adenosyl-L-homocysteine + (protein)-N-methyl-arginine.
Identifier: GO:0016274
Synonyms: PRMT activity
Parent terms: is a protein methyltransferase activity; is a arginine N-methyltransferase activity
Child terms with annotated genes: protein arginine N5-methyltransferase activity (1); protein-arginine omega-N monomethyltransferase activity (2); protein-arginine omega-N asymmetric methyltransferase activity (2); protein-arginine omega-N symmetric methyltransferase activity (1)
